# NR2C2 (nuclear receptor subfamily 2 group C member 2) (part 2 of 3)

Organism: Homo sapiens
Source: UniBind robust binding sites
Method: ChIP-seq peaks with a well-placed motif match, within 1000 bases of a transcription start site; from most of the collection's experiments

Genes with a site, most supported first, continued:
ENSG00000289112, C5orf22, DROSHA, GOLPH3, ENSG00000272086, TARS1, ENSG00000249572, TTC33, SELENOP, ZBTB35, SNX18, LOC101928505, KIF2A, ENSG00000288643, DIMT1, CENPH, ENSG00000280187, AK6, RAD17, TAF9, BDP1, MRPS27, PTCD2, NSA2, GFM2,
FAM169A, ENSG00000289639, CERT1, POLK, MSH3, DHFR, CETN3, CETN3-AS1, LYSMD3, ARB2A, ARB2A-DT, GIN1, PPIP5K2, YTHDC2, HSD17B4, CSNK1G3, ENSG00000288766, C5orf15, VDAC1, AC008608.2, TXNDC15, PCBD2, ENSG00000279799, HSPA9, STING1,
PURA, LOC124900193, ANKHD1, ANKHD1-DT, ANKHD1-EIF4EBP3, SRA1, DIAPH1, ENSG00000228737, LARS1, CSNK1A1, THG1L, CLINT1, HMMR, NUDCD2, MAT2B, RARS1, ENSG00000288737, BOD1, TSPAN17, PRR7, ENSG00000246334, ENSG00000248996, ZNF354A, CANX, LINC01962,
ENSG00000250222, EXOC2, ENSG00000271727, WRNIP1, SERPINB1, SERPINB9, NQO2, NQO2-AS1, RIPK1, ENSG00000272277, BLOC1S5, BLOC1S5-TXNDC5, NEDD9, E2F3, MRS2, H3C1, H4C2, H3C2, H1-2, H2BC4, ENSG00000291336, ABT1, ZNF184, AL021918.5, AL358933.1,
ZSCAN16-AS1, POLR1H, POLR1HASP, ENSG00000278773, LINC02569, C6orf136, MDC1, TUBB, IER3, CSNK2B, GPANK1, ENSG00000263020, VWA7, NEU1, PPT2, PPT2-EGFL8, LOC100507547, ENSG00000285085, SLC39A7, RXRB, PFDN6, WDR46, MIR6834, RGL2, ENSG00000289100,
DAXX, SYNGAP1, CMTR1, KIF6, TUBBP9, LINC01276, TFEB, TOMM6, CCND3, MRPS10, PEX39, PEX6, MRPL2, KLC4, ZNF318, ENSG00000287055, MAD2L1BP, MRPS18A, MCM3, GCLC, LRRC1, LRRC1-DT, BAG2, ENSG00000226803, PRIM2,
LMBRD1, SDHAF4, UBE3D, SNX14, MDN1, CASP8AP2, MAP3K7, PNISR, ENSG00000228506, CCNC, LIN28B, PDSS2, SESN1, CEP57L1, NT5DC1, LOC124901385, RWDD1, ENSG00000289304, KPNA5, RNF146, AKAP7, BCLAF1, LOC124901408, IFNGR1, KATNA1,
NUP43, DCPH1, RMND1, FBXO5, AL080276.2, SCAF8, LINC02901, RSPH3, TAGAP-AS1, AL135910.1, TBP, RBAK, RBAK-RBAKDN, WIPI2, USP42, C1GALT1, MIOS, ENSG00000272894, COXFA4, AC007029.1, TMEM106B, LSM5, RALA, AC004837.4, C7orf25,
STK17A, TMED4, AC004938.2, SNHG15, FASTKD4, SEC61G, SEC61G-DT, MRPS17, SUMF2, GUSB, CRCP, ENSG00000290090, ENSG00000291153, PMS2P4, RSBN1L, APTR, CFAP69, ENSG00000289836, AKAP9, PEX1, RBM48, CASD1, SLC25A13, SDHAF3, BHLHA15,
PDAP1, BUD31, ATP5MF, ATP5MF-PTCD1, ZNF394, ZKSCAN5, ZCWPW1, MEPCE, MOGAT3, FIS1, PRKRIP1, ENSG00000290830, PMPCB, BCAP29, AC004839.2, IFRD1, LOC128031837, ENSG00000288640, ENSG00000004866, ST7-OT4, ST7-AS1, ENSG00000273571, ENSG00000273596, ENSG00000288635, ENSG00000213050,
AASS, ENSG00000234418, NDUFA5, POT1, ENSG00000224897, TNPO3, TPI1P2, TMEM209, SSMEM1, CEP41, STMP1, ZC3HAV1, UBN2, AC083880.1, ZYX, MIR6892, TCAF1, ACTR3C, LRRC61, ENSG00000188707, NUB1, LMBR1, ZNF596, ENSG00000223508, AC004908.2,
AGPAT5, ENSG00000249898, REEP4, POLR3D, MIR320A, CCAR2, TNFRSF10B, TNFRSF10B-AS1, TTI2, SNORD13, ERLIN2, LOC102723701, UBE2V2, TCEA1, MRPL15, TGS1, TMEM68, RAB2A, ENSG00000251396, ARMC1, MYBL1, IMPA1, VIRMA, VIRMA-DT, MTERF3,
PTDSS1, VPS13B, VPS13B-DT, YWHAZ, AZIN1, ENSG00000253320, ENSG00000289653, AC016405.2, TBC1D31, NDUFB9, TATDN1, ZNF572, ENSG00000253720, EFR3A, THEM6, LNCOC1, AC108002.1, SHARPIN, MAF1, DGAT1, ARHGAP39, RPL8, MIR6850, INCR1, BNC2,
IFT74, PLAA, UBE2R2, IL11RA, DNAJB5, DNAJB5-DT, TLN1, AL512604.3, EBLN3P, ZCCHC7, LOC105376034, EXOSC3, SLC25A51, PTAR1, QNG1, AOPEP, AL157936.1, TSTD2, NCBP1, ZNF189, MRPL50, FKTN, FKTN-AS1, ELP1, ABITRAM,
HSDL2, PRPF4, ALAD, POLE3, C9orf43, PSMD5, RBM18, MRRF, NAIF1, TRUB2, COQ4, SPTAN1, LOC101929270, ASB6, DNLZ, RNF208, SLC34A3, ENSG00000255585, BCLAF3, KRABD4, CDK16, WAS, CCDC22, HDAC8, ENSG00000285547,
UPRT, ZMAT1, SOWAHD, RNF113A, NDUFA1, CUL4B, C1GALT1C1, SLC25A14, ARHGAP4, RPS4Y1, AC006040.1, LINC01409, ENSG00000291215, NOC2L, PLEKHN1, ACAP3, DVL1, AURKAIP1, TMEM278, ATAD3A, SSU72, SSU72-AS1, MIB2, AL691432.2, NADK,
MORN1, RER1, PANK4, TNFRSF14, ENSG00000238164, WRAP73, CEP104, DFFB, RNF207, ENSG00000226944, ICMT, ICMT-DT, KLHL21, ENSG00000270330, ERRFI1, ENSG00000238290, RERE, ENSG00000289914, AL928921.1, LZIC, NMNAT1, AL357140.2, UBE4B, DFFA, MASP2,
SRM, EXOSC10, ENSG00000230337, MTOR, UBIAD1, RNU5E-4P, PRDM2, TMEM51-AS2, CASP9, ENSG00000235084, ENSG00000237301, HSPB7, FBXO42, RNU1-1, AL137802.2, ENSG00000285853, NBPF1, ENSG00000186301, CROCCP2, BX284668.6, ENSG00000290122, MRTO4, EMC1, SLC66A1, AKR7A2,
PINK1, MIR6084, DDOST, EIF4G3, ECE1, RAP1GAP, KDM1A, TEX46, HNRNPR, ZNF436, ZNF436-AS1, RPL11, PITHD1, ELOA-AS1, LYPLA2, FUCA1, IFNLR1, RSRP1, AL031432.3, C1orf232, CEP85, UBXN11, CD52, HMGN2, ENSG00000289452,
GPN2, GPATCH3, TENT5B, SLC9A1, WDTC1, ENSG00000224311, TMEM222, MAP3K6, WASF2, RPA2, EYA3, ATP5IF1, ENSG00000290123, SESN2, PHACTR4, RCC1, TRNAU1AP, SNHG12, SNORA16A, ENSG00000229388, YTHDF2, ENSG00000289291, EPB41, AL357500.1, MECR,
SNRNP40, ZCCHC17, FABP3, SPOCD1, AL354919.1, TXLNA, CCDC28B, LCK, PHC2, ENSG00000233246, ZMYM1, SFPQ, NCDN, KIAA0319L, PSMB2, AGO1, AGO3, AL139286.2, COL8A2, STK40, LSM10, MIR6732, INPP5B, SF3A3, UTP11,
MYCBP, ENSG00000273637, NDUFS5, MACF1, TRIT1, ZMPSTE24, ENSG00000259943, ENSG00000272145, AC119677.1, LOC100128362, AL391730.2, CTPS1, YBX1, ENSG00000285728, ZNF691, ZNF691-DT, ENSG00000288955, AL139289.3, CDC20, CDC20-DT, DPH2, DMAP1, RNU5F-1, PLK3, AKR1A1,
GPBP1L1, TMEM69, MAST2, LRRC41, UQCRH, ENSG00000291138, MOB3C, AGBL4, CDKN2C, FAF1, TTC39A, EPS15-AS1, OSBPL9, NRDC, KTI12, AL445685.1, ENSG00000285839, BTF3L4, COA7, ECHDC2, CZIB, CZIB-DT, TCEANC2, TMEM59, MIR4781,
BSND, USP24, JUN, ENSG00000290013, LOC101926907, NFIA-AS1, ATG4C, ITGB3BP, EFCAB7, JAK1, ENSG00000288804, LEPR, LEPROT, SLC35D1, GADD45A, LRRC40, SRSF11, ZRANB2, ZRANB2-DT, LRRIQ3, FPGT, FPGT-TNNI3K, ENSG00000224493, RABGGTB, SNORD45C,
PIGK, ENSG00000289212, ENSG00000233099, USP33, FUBP1, CTBS, ENSG00000284882, HS2ST1, SELENOF, PKN2, PKN2-AS1, ENSG00000234518, AL596214.1, BTBD8, RPL5, MTF2, GCLM, ABCA4, ABCD3, AC118469.2, SNX7, PALMD, PRPF38B, ENSG00000290126, GPSM2,
CLCC1, TAF13, AL356488.2, SCARNA2, PSRC1, ATXN7L2, AMPD2, GNAT2, AL450468.2, AL160006.1, RBM15, RBM15-AS1, CEPT1, DRAM2, CTTNBP2NL, ST7L, CAPZA1, SLC16A1, ENSG00000226419, PHTF1, RSBN1, AL137856.1, PTPN22, DCLRE1B, AP4B1,
BCAS2, CSDE1, SIKE1, TTF2, CD101-AS1, MAN1A2, WDR3, GDAP2, SPAG17, LOC105378930, TBX15, WARS2-AS1, RNVU1-19, AC253572.2, RNVU1-4, RNVU1-17, RNVU1-28, RNVU1-14, AC245014.3, RNVU1-31, POLR3C, RNF115, PEX11B, GNRHR2, LOC124904613,
ENSG00000287978, RNVU1-22, RNVU1-21, MIR5087, RNVU1-2, MIR6077, RNVU1-3, RNVU1-27, ENSG00000206828, LINC00869, H2BC18, BOLA1, H2AC20, H2BC21, RPRD2, TARS2, ENSG00000289457, ANXA9, PIP5K1A, PSMD4, PI4KB, AL391069.3, TUFT1, AL365436.2, MRPL9,
OAZ3, THEM4, S100A11, INTS3, CRTC2, TPM3, UBAP2L, LTAP1, HAX1, UBE2Q1, ENSG00000287064, PYGO2, ENSG00000271380, MIR4258, TRIM46, KRTCAP2, THBS3, CLK2, RUSC1, RUSC1-AS1, ASH1L-AS1, DAP3, YY1AP1, ARHGEF2-AS2, ARHGEF2-AS1,
SLC25A44, TMEM79, SMG5, TSACC, CCT3, MIR9-1HG, ENSG00000289593, NAXE, GPATCH4, BCAN-AS2, CRABP2, CD1D, IFI16, AIM2, DUSP23, TAGLN2, ATP1A4, COPA, NCSTN, F11R, UFC1, TOMM40L, MPZ, SDHC, AL592295.4,
AL592295.5, FCRLA, FCRLB, UAP1, ENSG00000259788, NUF2, RGS5, LOC127814295, PBX1-AS1, ENSG00000234142, TADA1, SLC19A2, Z99572.1, PIGC, PRDX6, PRDX6-AS1, DARS2, CENPL, ENSG00000270084, ZBTB37, GAS5, CACYBP, LOC105371622, MRPS14, CRYZL2P,
ENSG00000289432, FAM20B, AXDND1, TOR1AIP1, AL353708.3, QSOX1, ENSG00000230124, ENSG00000270711, MR1, IER5, ENSG00000289589, DHX9, ENSG00000287808, SMG7, SMG7-AS1, RNA5SP72, IVNS1ABP, ENSG00000273004, TPR, ODR4, AL136372.2, RO60, UCHL5, C1orf53, LOC124904478,
ENSG00000290125, ZNF281, DDX59, DDX59-AS1, CSRP1, CSRP1-AS1, ENSG00000235811, PTPN7, ENSG00000228288, AC098934.4, ADIPOR1, LINC01353, ENSG00000288925, GOLT1A, PIK3C2B, RBBP5, DSTYK, ELK4, NUCKS1, EIF2D, ENSG00000236911, LINC00467, ENSG00000287033, ENSG00000288738, AC096637.1,
PACC1, AC092803.4, ATF3, NSL1, TATDN3, ANGEL2, RAB3GAP2, ENSG00000227925, BROX, AIDA, CAPN2, SEPTIN7P13, ENSG00000291068, FBXO28, LBR, SDE2, ENSG00000289341, PSEN2, ENSG00000288674, C1orf35, MRPL55, GUK1, TRIM11, AL139288.1, H2AC25,
H2BC26, H2BC27P, COG2, TRIM67, GNPAT, FSAF1, ENSG00000289057, LINC01132, LNCATV, TOMM20, SNORA14B, RBM34, ENSG00000289114, ARID4B, GGPS1, TBCE, GNG4, ERO1B, LGALS8, LGALS8-AS1, MTR, ADSS2, SMYD3-AS1, AHCTF1, LINC02897,
ENSG00000290683, ZNF496, ZNF496-DT, ENSG00000289728, OR2T10, SH3BP5L, MIR3124, PITRM1, AL513303.1, ENSG00000291045, ASB13, GDI2, FBH1, ANKRD16, LOC105376387, KIN, ATP5F1C, TAF3, DCLRE1C, MEIG1, RPP38, RPP38-DT, NMT2, RSU1, LOC105376435,
CACNB2, ARL5B, MLLT10, DNAJC1, BMI1, ENSG00000279819, ARHGAP21, PRTFDC1, ENSG00000285859, ANKRD26, RAB18, ARHGAP12, ENSG00000217094, ITGB1, ZNF37A, ENSG00000283930, BMS1, LINC01264, HNRNPF, SNORD3J, ZNF487, ZNF239, ZFAND4, PARGP1, TIMM23,
ENSG00000254929, TIMM23B-AGAP6, TIMM23B, PARG, CISD1, TFAM, AC026391.1, CCDC6, AC067751.1, NRBF2, DNAJC12, AL133551.1, DNA2, SLC25A16, SRGN, HK1, MACROH2A2, PSAP, ENSG00000289592, ASCC1, ANAPC16, DDIT4, DDIT4-AS1, MICU1, DNAJC9,
DNAJC9-AS1, ENSG00000288559, PPP3CB, PPP3CB-AS1, BMS1P4-AGAP5, GLUD1P3, BMS1P4, ENSG00000290737, ENSG00000272916, VDAC2, POLR3A, TMEM254, ENSG00000230091, ANXA11, PRXL2A, AL603756.1, CCSER2, AL844892.2, BMPR1A, AC067750.1, ATAD1, CFL1P1, LIPA, PANK1, ENSG00000232229,
HECTD2, CPEB3, MARCHF5, KIF11, MYOF, CEP55, RBP4, FRA10AC1, SLC35G1, CCNJ, ARHGAP19, ARHGAP19-SLIT1, RRP12, PGAM1, MMS19, MORN4, PYROXD2, CNNM1, ENTPD7, AL133353.1, COX15, CUTC, ENSG00000285932, CWF19L1, NDUFB8,
ENSG00000255339, SLF2, AL138762.1, LZTS2, BTRC, FBXW4, AC010789.2, CUEDC2, SLC68A1, ARL3, SFXN2, PCGF6, TAF5, PDCD11, ATP5MK, SLK, ENSG00000289744, LOC102724351, GSTO1, GSTO2, MIR4482, ITPRIP, MXI1, SMC3, RBM20,
ACSL5, ZDHHC6, VTI1A, NHLRC2, DCLRE1A, CCDC186, MIR2110, ABLIM1, TRUB1, SHTN1, AC023283.1, CACUL1, EIF3A, ENSG00000289126, PRDX3, MCMBP, SEC23IP, ATE1, ENSG00000226864, C10orf88, PSTK, OAT, ABRAXAS2, FP565171.1, PPP2R2D,
LRRC27, STK32C, ADAM8, FUOM, MTG1, RNH1, LMNTD2-AS1, AP006621.4, GATD1, GATD1-DT, CTSD, TSPAN32, C11orf21, TSSC4, PHLDA2, CARS1, AC108448.3, ZNF195, NUP98, PGAP2, STIM1, STIM1-AS1, MIR4687, HBD, ENSG00000229988,
ENSG00000290652, HBE1, TRIM6, TRIM6-TRIM34, FHIP1B, CNGA4, SMPD1, ARFIP2, TIMM10B, ENSG00000283977, RRP8, ILK, AC091564.2, TAF10, TPP1, AC091564.6, MRPL17, ZNF214, NLRP14, DENND2B, AKIP1, TMEM41B, ZNF143, ZNF143-AS1, RNF141,
IRAG1-AS1, LOC124902629, ENSG00000289919, ENSG00000255400, COPB1, PSMA1, ENSG00000256206, SOX6, NUCB2, SAAL1, ENSG00000255254, SPTY2D1, PRMT3, ENSG00000171714, FANCF, CCDC34, LIN7C, BDNF-AS, KIF18A, METTL15, DNAJC24, DCDC1, ENSG00000281880, CAPRIN1, LOC101929918,
NAT10, CAT, PDHX, APIP, TRIM44, API5, TTC17, AC087276.2, AC068205.2, HSD17B12, ALKBH3, ENSG00000246250, ALKBH3-AS1, AC087521.3, EXT2, TSPAN18, AC116021.1, ENSG00000289990, MDK, ZNF408, ARHGAP1, SLC39A13, SLC39A13-AS1, PSMC3, PTPMT1,
MTCH2, NUP160, SLC43A1, ZDHHC5, SELENOH, ENSG00000254732, ENSG00000289621, STX3, MRPL16, TKFC, DDB1, TMEM138, CYB561A3, TMEM216, LOC105369329, TMEM258, FEN1, MIR611, FADS2, FADS1, MIR1908, SCGB1A1, TUT1, ENSG00000255508, INTS5,
LBHD1, NXF1, WDR74, RNU2-2, SPINDOC, STIP1, ENSG00000288852, ENSG00000289486, FERMT3, PPP1R14B, PPP1R14B-AS1, BAD, PRDX5, TRMT112, MIR7155, AP005273.1, RASGRP2, CDCA5, ZFPL1, MRPL49, FAU, SLC25A45, ENSG00000290057, ENSG00000289883, ENSG00000290061,
TALAM1, LTBP3, ZNRD2, ENSG00000260233, MAP3K11, MIR4690, KAT5, RNASEH2C, BANF1, EIF1AD, SF3B2, YIF1A, BBS1, CTSF, RBM14, RBM14-RBM4, RBM4, SYT12, GRK2, RPS6KB2, CORO1B, CDK2AP2, ENSG00000289343, ENSG00000231793, NUDT8,
CHKA, ENSG00000255236, KMT5B, IGHMBP2, MRPL21, TPCN2, CCND1, PPFIA1, ENSG00000289074, NADSYN1, LAMTOR1, CLPB, ATG16L2, ENSG00000285693, P2RY6, RELT, MRPL48, PAAF1, COA4, KCNE3, LIPT2, LIPT2-AS1, SPCS2, XRRA1, KLHL35,
GDPD5, UVRAG, ENSG00000255507, PAK1, AP003680.1, NDUFC2, NDUFC2-KCTD14, USP35, KCTD21, NARS2, RAB30-DT, CCDC90B, ENSG00000255234, CREBZF, FZD4, FZD4-DT, CTSC, LOC101929174, CHORDC1, ENSG00000280367, TAF1D, BKGD, ENSG00000284057, MED17, PIWIL4-AS1,
FAM76B, CEP57, MTMR2, BIRC2, ENSG00000288833, DCUN1D5, MSANTD4, SLC35F2, RAB39A, CUL5, AP003307.1, ACAT1, AP002433.1, C11orf65, DLAT, PIH1D2, NKAPD1, REXO2, PCSK7, RNF214, CEP164, AP000892.1, ATP5MG, AP001267.1, ENSG00000285827,
IFT46, BCL9L, VPS11, LOC124902769, HMBS, DPAGT1, CBL, USP2-AS1, NECTIN1, ENSG00000254854, TRIM29, ARHGEF12, HSPA8, AP000926.2, ZNF202, ENSG00000290080, OR8F1P, OR8G2P, EI24, DDX25, PUS3, CDON, RPUSD4, SIRAL1, DCPS,
TIRAP-AS1, APLP2, NINJ2, WNK1, RAD52, ERC1, AC004803.1, LINC00942, MIR3649, ENSG00000289832, ADIPOR2, CACNA2D4, DCP1B, AC005342.1, FOXM1, RHNO1, PARP11, ENSG00000290063, AKAP3, NDUFA9, ENSG00000255639, NCAPD2, MRPL51, ENSG00000255966, NOP2,
ING4, AC125494.1, ZNF384, ENSG00000289303, RNU6-781P, COPS7A, AC125494.3, ENSG00000288814, MLF2, USP5, PTPN6, LPCAT3, CLEC4C, NECAP1, ENSG00000279865, LINC00612, A2M-AS1, A2M, LINC02367, AC009533.3, AC009533.4, LOC105369728, ENSG00000291107, MAGOHB, SMIM10L1,
AC134349.1, MANSC1, DUSP16, CREBL2, APOLD1, PLBD1, PLBD1-AS1, WBP11, C12orf60, EPS8, STRAP, CMAS, ETNK1, ETNK1-DT, AC087239.1, ENSG00000289928, ITPR2, INTS13, FGFR1OP2, TM7SF3, MRPS35, ENSG00000256377, ERGIC2, SINHCAF, ETFBKMT,
ENSG00000242314, ALG10, ALG10B, ABCD2, SLC38A1, PCED1B-AS1, ENSG00000269514, ZNF641, AC090115.1, KANSL2, DDX23, RND1, DDN-AS1, TUBA1B, ENSG00000258017, TUBA1A, MCRS1, BCDIN3D, ATF1, ACVRL1, TAMALIN, NR4A1, KRT5, ESPL1, PRR13,
ENSG00000257379, MAP3K12, ATF7, ATF7-NPFF, ATP5MC2, HOXC10, ENSG00000251151, ENSG00000273049, AC012531.1, SCAT2, CBX5, HNRNPA1, NFE2, COPZ1, BLOC1S1, ENSG00000258311, AC034102.8, IKZF4, ZC3H10, MYL6B, COQ10A, ENSG00000144785, CNPY2, SPRYD4, BAZ2A,
ATP5F1B, PTGES3, SHMT2, AC137834.2, INHBC, INHBE, GLI1, LOC128125814, DCTN2, PIP4K2C, MARCHF9, TSFM, AC025165.4, AVIL, LINC03235, ATP23, MON2, PPM1H, XPOT, LEMD3, LOC124902953, LLPH, LLPH-DT, RAP1B, ENSG00000289173,
ENSG00000256678, ENSG00000289595, CPSF6, ZFC3H1, THAP2, RAB21, TBC1D15, ZDHHC17, ENSG00000257199, PPP1R12A, PPP1R12A-AS1, UBE2N, SOCS2, SOCS2-AS1, AC073655.1, NDUFA12, AC007656.4, TMPO, TMPO-AS1, SLC25A3, BLTP3B, BLTP3B-DT, ARL1, DRAM1, NT5DC3,
ENSG00000257327, TDG, ENSG00000288744, ALDH1L2, WASHC4, TCP11L2, POLR3B, TMEM263, SART3, ISCU, CORO1C, SSH1, USP30, ALKBH2, KCTD10, UBE3B, MVK, MMAB, FAM222A, ANKRD13A, ENSG00000280426, GPN3, FAM216A, PPTC7, PPP1CC,
SH2B3, MAPKAPK5, MAPKAPK5-AS1, ENSG00000292259, ERP29, TMEM116, OAS1, SDSL, RBM19, MAP1LC3B2, AC125603.3, RNFT2, ENSG00000290033, RFC5, WSB2, RPLP0, PXN-AS1, PXN, RNU4-1, SIRT4, DYNLL1, SRSF9, ACADS, C12orf43, ANAPC5,
KDM2B, ENSG00000286586, AC084018.1, DIABLO, VPS33A, ENSG00000256861, CLIP1, RSRC2, KNTC1, DENR, HIP1R, OGFOD2, ABCB9, ENSG00000256028, MPHOSPH9, MTRFR, SBNO1, MIR8072, RILPL2, DDX55, RPL27P12, CCDC92, ZNF664, ENSG00000274874, UBC,
MIR5188, ENSG00000280117, AC122688.5, ENSG00000256128, ENSG00000249345, AC079949.1, AC079949.2, AC079949.5, ENSG00000279283, EP400, NOC4L, DDX51, ENSG00000280311, ANKLE2, ZNF605, LOC124903064, ZNF84, ZNF84-DT, ZNF891, ZNF10, ENSG00000256825, TUBA3C, TUBA3C-DT, MIPEPP3, LOC101928764,
ENSG00000289217, MIPEP, PCOTH, ENSG00000273628, NUP58, AL590787.1, CDK8, MTIF3, ENSG00000289827, CDX2, KATNAL1, USPL1, HMGB1, BRCA2, ZAR1L, ENSG00000234535, CCDC169, CCDC169-SOHLH2, ALG5, PROSER1, NHLRC3, MRPS31, SLC25A15, WBP4, KBTBD7,
ENSG00000230731, TSC22D1, ENSG00000225727, ZC3H13, CPB2-AS1, LINC00563, ESD, SUCLA2, SUCLA2-AS1, NUDT15, RCBTB2, AL157813.1, ENSG00000287599, ENSG00000289900, ENSG00000176124, RNASEH2B, ENSG00000233672, GUCY1B2, INTS6, RPS4XP16, INTS6-AS1, ENSG00000279677, VPS36, ENSG00000290856, MIR759,
BORA, MZT1, DIS3, PIBF1, UBAC2, UBAC2-AS1, CLYBL, ERCC5, ABHD13, LIG4, CARS2, TUBGCP3, PCID2, CUL4A, ADPRHL1, TMEM255B, PIP4P1, NDRG2, ARHGEF40, TMEM253, LOC100129923, CHD8, ABHD4, AC243965.2, OXA1L,
OXA1L-DT, RBM23, ENSG00000237054, PRMT5, PRMT5-DT, HAUS4, MIR4707, C14orf93, PSMB5, CIROP, SLC7A8, BCL2L2-PABPN1, ZFHX2, THTPA, AP1G2, DHRS2, DHRS4L2, PCK2, EMC9, IPO4, AL136295.17, TM9SF1, ENSG00000288820, CHMP4A, ENSG00000254692,
MDP1, ENSG00000260669, GMPR2, NEDD8, NEDD8-MDP1, DHRS1, NOP9, AP4S1, STRN3, HECTD1, SPTSSA, EAPP, ENSG00000151327, MRPL57P8, NFKBIA, BRMS1L, AL162311.3, MBIP, AL132857.1, MIPOL1, ENSG00000258671, MIA2, MIA2-AS1, LOC105370460, DORIP1,
ENSG00000258633, PRPF39, PRPF39-DT, FKBP3, MIS18BP1, RPL36AL, MGAT2, DNAAF2, KLHDC2, RN7SL2, AL627171.1, ENSG00000282885, ARF6, VCPKMT, CDKN3, CGRRF1, SOCS4, WDHD1, DLGAP5, FBXO34, FBXO34-AS1, LRRC9, AL133299.1, PCNX4, PCNX4-DT,
SIX1, PPP2R5E, ENSG00000261242, FNTB, MIR4708, MIR625, ZFP36L1, SUSD6, COX16, ADAM21, SYNJ2BP, SYNJ2BP-COX16, MAP3K9, MAP3K9-DT, AC004817.3, RGS6, DNAL1, PTGR2, ENSG00000258653, YLPM1, DLST, FOS, LINC02289, CIPC, ENSG00000259164,
SPTLC2, GALC, CALM1, DGLUCY, CPSF2, NDUFB1, IFI27, CCNK, SETD3, EVL, ENSG00000258620, ENSG00000258404, ANKRD9, MIR4309, EIF5, ENSG00000291313, KLC1, ATP5MJ, KIF26A, ENSG00000258748, ENSG00000289840, ADSS1, CDCA4, PACS2, BRF1,
TEX22, CRIP1, ENSG00000257341, NPAP1, UBE3A, LINC02346, FAN1, MTMR10, ENSG00000259720, EMC7, PGBD4, KATNBL1, LOC105370764, MEIS2, ENSG00000288808, THBS1, ENSG00000259409, BUB1B, CHST14, RPUSD2, RAD51, RAD51-AS1, GCHFR, DNAJC17, ZFYVE19,
VPS18, EXD1, CHP1, OIP5, NUSAP1, NDUFAF1, MIR4310, EHD4, PLA2G4E-AS1, ZNF106, CDAN1, TMEM62, CCNDBP1, AC068724.1, LOC124903478, MFAP1, FRMD5, GOLM2, ENSG00000289277, CTDSPL2, ENSG00000259595, SPG11, TRIM69, DUOX1, AC051619.6,
AFG2B, CEP152, ENSG00000259700, GALK2, COPS2, ENSG00000259467, DTWD1, FAM227B, GABPB1, ENSG00000244879, GABPB1-IT1, USP8, TRPM7, LOC128092252, SPPL2A, RSL24D1, CCPG1, PIERCE2, DNAAF4, DNAAF4-CCPG1, TEX9, ZNF280D, AC025271.3, POLR2M, AC084781.1,
MINDY2, MINDY2-DT, ENSG00000259353, ENSG00000259738, SLTM, GTF2A2, ICE2, RORA-AS1, VPS13C, ENSG00000259251, SNX1, CIAO2A, PPIB, TRIP4, PIAS1, CLN6, ENSG00000260007, GLCE, LINC02204, KRT8P9, PKM, STOML1, UBL7, UBL7-DT, EDC3,
SCAMP2, MPI, PRMT2IP, MAN2C1, ENSG00000260274, SNUPN, CSPG4, LOC101929408, NRG4, ETFA, ISL2, SCAPER, RCN2, AC090181.2, ENSG00000290666, TBC1D2B, SH2D7, MORF4L1, MTHFS, AC015871.7, ENSG00000259642, FAH, MESD, ENSG00000259692, C15orf40,
ENSG00000288850, ZSCAN2, ENSG00000254779, LOC105370947, ENSG00000291159, WDR73, ZNF592, MRPS11, MRPL46, ABHD2, AC013565.3, FANCI, POLG, POLG-DT, POLGARF, ANPEP, SEMA4B, FURIN, UNC45A, RCCD1, ENSG00000258384, VPS33B, VPS33B-DT, AC068831.6, ENSG00000284946,
AC106028.2, AC106028.4, AC108457.1, MCTP2, NR2F2-AS1, ARRDC4, ENSG00000259320, MEF2A, SELENOS, SNRPA1, SNRPA1-DT, TM2D3, ENSG00000289028, POLR3K, SNRNP25, MPG, HBQ1, MRPL28, WFIKKN1, WDR90, ENSG00000228201, RHOT2, JMJD8, Z92544.2, FBXL16,
ANTKMT, UBE2I-AS1, UQCC4, CLCN7, ZNF598, NHERF2, PGP, E4F1, CCNF, ATP6V0C, ENSG00000259784, SRRM2, SRRM2-AS1, ELOB, AC092117.1, ENSG00000289222, AC004233.1, TNFRSF12A, ZNF205, AC108134.2, ZNF200, TIGD7, ZNF75A, AC025283.2, ZNF174,
ZSCAN32, IFT38, TRAP1, ENSG00000288935, HMOX2, NMRAL1, CDIP1, DNAAF8, ANKS3, ZNF500, UBN1, ALG1, NAGPA, EEF2KMT, AC026458.2, VPS51P1, ABAT, HAPSTR1, ENSG00000261647, ATF7IP2, NUBP1, ENSG00000289073, AC007014.2, ZC3H7A, AC010654.1,
RSL1D1, ENSG00000263307, AC010333.3, BFAR, NTAN1, NDE1, MARF1, MIR484, CEP20, VPS35L, THUMPD1, REXO5, ERI2, LYRM1, DCUN1D3, ENSG00000258186, ENSG00000291073, METTL9, MOSMO, AC092119.3, EEF2K, POLR3E, USP31, GGA2, NDUFAB1,
CHP2, LINC02175, LCMT1, LCMT1-AS1, NSMCE1, NSMCE1-DT, KATNIP, GTF3C1, CLN3, ENSG00000261832, APOBR, SULT1A1, RABEP2, SPNS1, ENSG00000261067, ENSG00000198106, ENSG00000289029, KIF22, HIRIP3, INO80E, ALDOA, AC093512.1, PPP4C, GDPD3, MAPK3,
SMG1P5, ENSG00000273724, DCTPP1, SEPHS2, FBRS, ENSG00000280211, MIR4519, CTF1, SETD1A, AC135048.3, STX4, ZNF668, ZNF646, VKORC1, ENSG00000255439, FUS, PYCARD-AS1, ITGAX, AC018558.1, ENSG00000269622, GPT2, PHKB, ITFG1, LONP2, SIAH1,
CNEP1R1, AC007728.3, LINC02128, AKTIP, ENSG00000261439, HERPUD1, CX3CL1, CIAPIN1, COQ9, DRC7, AC018552.2, KATNB1, RNU6-20P, CFAP20, ENSG00000260927, CNOT1, SLC38A7, RNU6-1155P, ENSG00000260851, NAE1, PDP2, PHAF1, NOL3, E2F4, ATP6V0D1,
ATP6V0D1-DT, AC027682.5, CTCF, LOC100505942, ACD, PARD6A, GFOD2, TSNAXIP1, RANBP10, EDC4, PSMB10, LCAT, ENSG00000262962, DUS2, DDX28, NFATC3, ESRP2, AC020978.4, SLC7A6OS, PRMT7, TANGO6, VPS4A, NIP7, COG8, TERF2,
NQO1, NQO1-DT, WWP2, AARS1, DDX19B, ENSG00000260537, DDX19A, DDX19A-DT, ST3GAL2, FCSK, COG4, SF3B3, CMTR2, LOC102723786, ZNF23, ENSG00000247324, AP1G1, ATXN1L, RNU6-237P, MLKL, CFDP1, AC009163.7, ENSG00000291051, TMEM231, AC025287.2,
ADAT1, NUDT7, WWOX, LOC112268165, AC009159.1, DYNLRB2, ENSG00000259867, CMC2, CENPN, ENSG00000286221, C16orf46-AS1, PKD1L2, GAN, ENSG00000289067, AC099524.1, MBTPS1, ENSG00000260018, TAF1C, KLHL36, USP10, ZDHHC7, MTHFSD, FLJ30679, MAP1LC3B, KLHDC4,
AC126696.1, SLC7A5, CA5A, ZFPM1, CBFA2T3, AC135782.3, CDK10, LINC02166, VPS9D1-AS1, ZNF276, FANCA, TCF25, TUBB3, AC092143.2, URAHP, AC133919.2, VPS53, GLOD4, MRM3, YWHAE, MYO1C, RILP, RPA1, SMYD4, DPH1,
OVCA2, AC090617.10, METTL16, CTNS, SHPK, ENSG00000262304, NCBP3, UBE2G1, PELP1, RPS12P29, PELP1-DT, PSMB6, SPAG7, AC004771.4, MIR6864, MIR6865, ZNF232, ZNF232-AS1, ZNF594, ZNF594-DT, TXNDC17, KIAA0753, LOC122526780, MIR497, MIR195,
PHF23, GABARAP, ENSG00000279641, NEURL4, ENSG00000224647, MPDU1, MPDU1-AS1, KDM6B, CYB5D1, NAA38, ENSG00000280046, CHD3, RNF227, PER1, AC005304.1, COX10, COX10-DT, PMP22, PLD6, MED9, PEMT, AC020558.1, GID4, ATPAF2, ALKBH5,
SHMT1, TVP23B, ENSG00000262074, SLC47A1, ALDH3A2, AC115989.1, NATD1, WSB1, MIR4522, LINC03146, POLDIP2, VMA12, ENSG00000258924, BLTP2, SUPT6H, SDF2, RPL23A, SNORD42B, ERAL1, ENSG00000264066, MIR451B, MIR144, MIR4732, MIR451A, FLOT2,
AC024267.6, PIPOX, ENSG00000263709, MYO18A, TAOK1, AC068025.1, MIR4523, GIT1, GOSR1, TEFM, AC138207.9, UTP6, ENSG00000277511, ZNF207, MIR632, LIG3, RAD51D, ENSG00000275688, CCL15, ZNHIT3, PIGW, MYO19, GGNBP2, MRM1, ENSG00000275613,
TADA2A, DUSP14, ENSG00000289110, SOCS7, MIR4734, AC006449.6, MLLT6, AC006449.2, RNA5SP440, MIR6779, PLXDC1, CACNB1, FBXL20, AC005288.1, ERBB2, IKZF3, PSMD3, CASC3, CDC6, RARA, RARA-AS1, KAT2A, RAB5C, ENSG00000267261, ENSG00000267658,
KCNH4, STAT3, TUBG1, RETREG3, VPS25, BECN1, MIR6781, AOC3, AOC4P, PTGES3L-AARSD1, RUNDC1, PTGES3L, RND2, NBR1, ENSG00000267002, ENSG00000267340, ETV4, MPP2, HDAC5, CCDC43, ENSG00000279879, EFTUD2, DNAAF19, GFAP, WNT3,
ENSG00000262879, SP6, COPZ2, MIR152, NFE2L1, NFE2L1-DT, CBX1, HOXB3, MIR10A, TTLL6, ATP5MC1, SNF8, ENSG00000289021, SPOP, SLC35B1, AC015795.1, FAM117A, KAT7, DLX4, ENSG00000249406, ACSF2, RSAD1, ANKRD40, SPAG9, NME1-NME2,
NME1, NME2, TMEM100, TRIM25, AC015912.3, SRSF1, ENSG00000266086, ENSG00000279069, MKS1, LPO, LOC105371841, LOC124904154, RNVU1-34, Metazoa_SRP, PRR11, SKA2, SMG8, RNFT1, RNFT1-DT, LOC100996660, AC025048.7, USP32, APPBP2, ENSG00000259349, BCAS3,
INTS2, METTL2A, TLK2, CYB561, DCAF7, ENSG00000288894, TACO1, ICAM2, SNORD104, SNHG25, SNORA50C, ENSG00000281311, TEX2, PECAM1, MILR1, POLG2, LRRC37A3, AMZ2P1, GNA13, NOL11, BPTF, LRRC37A16P, AMZ2, AC005332.1, SLC16A6,
ARSG, RPL38, ATP5PD, KCTD2, NT5C, ENSG00000279035, JPT1, MRPS7, GGA3, MIF4GD, MIF4GD-DT, CASKIN2, TSEN54, FBF1, CDK3, SRP68, SPHK1, SNHG16, AC015802.4, LOC105274304, JMJD6, METTL23, MFSD11, SRSF2, MIR636,
TMC8, TK1, AFMID, BIRC5, LGALS3BP, AC116025.2, CARD14, SLC26A11, SGSH, AC120024.1, RPTOR, ENSG00000289764, BAIAP2-DT, CEP131, SLC38A10, AC110285.5, MIR4740, NPLOC4, TSPAN10, HGS, ARL16, P4HB, AC145207.2, PCYT2, MAFG-AS1,
PYCR1, DCXR, DCXR-DT, GPS1, RFNG, FASN, CSNK1D, ENSG00000287737, LINC01970, AC132872.1, NARF, NARF-AS2, FOXK2, RAB40B, ENSG00000289945, AP000915.2, SMCHD1, CBX3P2, TGIF1, ENSG00000177337, DLGAP1-AS6, LINC00668, PPP4R1, ENSG00000263627, TXNDC2,
VAPA, AC006238.1, CHMP1B, MPPE1, AP001269.4, ENSG00000266955, SEH1L, CEP192, ENSG00000266969, RNMT, MIMS1, ZNF519, SNRPD1, RBBP8, AC090912.1, MIR4741, RMC1, SS18, ENSG00000265888, DSC2, RNF125, ENSG00000263917, MAPRE2, ZSCAN30, ZNF271P
